GO term: internode patterning
Species: Arabidopsis thaliana
Database: Gene Ontology annotations
Description: Determines the spacing between two shoot nodes. A shoot node is the region of the shoot where the spikelet, flower, floret, branch, bud and/or leaves are attached.
Identifier: GO:0080006
Parent terms: is a pattern specification process; part of shoot system development
Aspect: biological process
Evidence codes: IGI genetic interaction; IMP mutant phenotype

Genes annotated directly (2):
- BLH8 (BEL1-like homeodomain 8): acts upstream of or within, IGI with RPL, LFY PMID:16741748
- RPL (POX (plant homeobox) family protein): acts upstream of or within, IMP PMID:12897247
